Organism: Homo sapiens
Source: Harmonizome dataset DGIdb Drug Targets 2026
Set type: drug
Association: protein-drug associations by data aggregation and curation
Measurement: association by data aggregation

Genes (7):
- TYMS (thymidylate synthetase)
- SLC19A1 (solute carrier family 19 member 1)
- CDKN1B (cyclin dependent kinase inhibitor 1B)
- DHFR (dihydrofolate reductase)
- ALB (albumin)
- BCL2 (BCL2 apoptosis regulator)
- CDK2 (cyclin dependent kinase 2)

Set: RALTITREXED
Link: https://dgidb.org/results?searchType=drug&searchTerms=RALTITREXED
